Term: autoimmune disease of the nervous system
Species: Homo sapiens
Database: DISEASES (Jensen lab), knowledge channel; confidence from 1 to 5
Description: An autoimmune disease affecting the nervous system.
Identifier: DOID:438
Synonyms: autoimmune disorders of the nervous system; autoimmune nervous system diseases; autoimmune nervous system disorder; nervous system autoimmune disorders; Nervous System Immune Diseases; nervous system immune disorders
Parent terms: is a autoimmune disease; is a nervous system disease
Child terms with annotated genes: Aicardi-Goutieres syndrome (9); autoimmune disease of central nervous system (7); autoimmune disease of peripheral nervous system (1); polyradiculoneuropathy (1)

Genes annotated directly (1):
- MBP (myelin basic protein): confidence 4, UniProtKB-KW

Genes annotated directly: confidence 5, MedlinePlus (6):
CYP27B1, TNF, TNFRSF1A, IL2RA, IL7R, HLA-DRB1

Further genes annotated to more specific terms (10):
- ADAR (adenosine deaminase RNA specific)
- IFIH1 (interferon induced with helicase C domain 1)
- LSM11 (LSM11, U7 small nuclear RNA associated)
- POLG (DNA polymerase gamma, catalytic subunit)
- RNASEH2A (ribonuclease H2 subunit A)
- RNASEH2B (ribonuclease H2 subunit B)
- RNASEH2C (ribonuclease H2 subunit C)
- SAMHD1 (SAM and HD domain containing deoxynucleoside triphosphate triphosphohydrolase 1)
- TREX1 (three prime repair exonuclease 1)
- U7
